# central nervous system cancer

Organism: Rattus norvegicus
Source: Alliance of Genome Resources disease annotations
Further genes annotated only to more specific terms: 390
Evidence codes: IEA electronic annotation

A nervous system cancer that is located in the central nervous system.

Associated genes (9):
- Xrcc3 (X-ray repair cross complementing 3): implicated via orthology, IEA based on XRCC3 (Hsa)
- Hes6 (hes family bHLH transcription factor 6): implicated via orthology, IEA based on E(spl)mγ-HLH (Dme)
- Hes1 (hes family bHLH transcription factor 1): implicated via orthology, IEA based on dpn (Dme)
- Notch1 (notch receptor 1): implicated via orthology, IEA based on N (Dme)
- Notch3 (notch receptor 3): implicated via orthology, IEA based on N (Dme)
- Xrcc1 (X-ray repair cross complementing 1): implicated via orthology, IEA based on XRCC1 (Hsa)
- Snai3 (snail family transcriptional repressor 3): implicated via orthology, IEA based on wor (Dme)
- Hes2 (hes family bHLH transcription factor 2): implicated via orthology, IEA based on E(spl)m8-HLH (Dme), E(spl)mγ-HLH (Dme)
- Notch2 (notch receptor 2): implicated via orthology, IEA based on N (Dme)

Identifier: DOID:3620
Synonyms: CNS neoplasm; malignant neoplasm of central nervous system; malignant tumor of CNS
Parent terms: is a nervous system cancer; is a Central Nervous System Neoplasms
Child terms with annotated genes: brain cancer (385); central nervous system sarcoma (1); cranial nerve malignant neoplasm (2); meningioma (21); central nervous system hematologic cancer (4)
